# cortical dynamic polarity patch

Organism: Schizosaccharomyces pombe
Source: Gene Ontology annotations
Aspect: cellular component
Evidence codes: EXP inferred from experiment; IDA direct assay

A region of the cell cortex that contains a higher concentration of growth polarity factors than the surrounding cortex and that changes position over time. An example is found in fission yeast cells during early mating, in which the GTPase Cdc42 dynamically to discrete zones within the cortex prior to shmoo formation.

Genes annotated directly (13):
- myo52 (myosin type V): is active in, IDA (existence overlaps cellular response to pheromone) PMID:23200991
- mam1 (M-factor transmembrane transporter Mam1): is active in, IDA (existence overlaps cellular response to pheromone) PMID:27020743
- ste7 (meiosis specific arrestin family membrane adaptor Ste7): is active in, EXP PMID:41844616
- rga3 (Rho-type GTPase-activating protein Rga3): is active in, IDA PMID:30279276
- scd1 (RhoGEF Scd1): is active in, IDA (existence overlaps cellular response to pheromone) PMID:23200991
- gap1 (GTPase-activating protein Gap1): is active in, IDA (existence overlaps cellular response to pheromone) PMID:29453312
- cdc42 (Rho family GTPase Cdc42): is active in, IDA (existence overlaps cellular response to pheromone) PMID:23200991
- ste4 (MAPK cascade adaptor protein Ste4): is active in, EXP PMID:41844616
- gpa1 (G-protein alpha subunit): is active in, IDA (existence overlaps cellular response to pheromone) PMID:27020743
- sec6 (exocyst complex subunit Exo3): is active in, IDA (existence overlaps cellular response to pheromone) PMID:23200991
- ypt3 (Rab11 family GTPase Ypt3): is active in, IDA (existence overlaps cellular response to pheromone) PMID:27020743
- scd2 (Cdc42 GTPase complex scaffold subunit Scd2): is active in, IDA (existence overlaps cellular response to pheromone) PMID:23200991; IDA (existence overlaps cellular response to pheromone) PMID:27022830
- ras1 (GTPase Ras1): is active in, IDA (existence overlaps cellular response to pheromone) PMID:29453312

Identifier: GO:0090726
Synonyms: dynamic polarity patch at the cell cortex
Parent terms: is a cellular anatomical structure; part of cell cortex
